Gene list: Methylation
Species: Homo sapiens
Database: Harmonizome dataset Reactome Pathways 2024
Description: The process in which a methyl group is covalently attached to a molecule. (Gene Ontology, GO_0032259)
Link: https://reactome.org/PathwayBrowser/#/R-HSA-156581
Set type: pathway
Association: protein-pathway associations from curated pathways
Measurement: association by literature curation

Genes (14):
AHCY, AS3MT, COMT, CYP1A2, GSTO1, HEMK2, MAT1A, MAT2A, MAT2B, MTR, MTRR, NNMT, TPMT, TRMT112
